# Decanoic acid

Organism: Homo sapiens
Source: DSigDB
Evidence: ChEMBL activity

Targets (1):
- TSHR (thyroid stimulating hormone receptor): Potency 31622.8 nM
